GO term: mRNA export from nucleus
Species: Nakaseomyces glabratus CBS 138
Database: Gene Ontology annotations
Description: The directed movement of mRNA from the nucleus to the cytoplasm.
Identifier: GO:0006406
Synonyms: mRNA export from cell nucleus; mRNA export out of nucleus; mRNA transport from nucleus to cytoplasm; mRNA-nucleus export
Parent terms: is a RNA export from nucleus; is a mRNA transport; part of gene expression
Child terms with annotated genes: poly(A)+ mRNA export from nucleus (8)
Aspect: biological process
Evidence codes: IEA electronic annotation

Genes annotated directly: acts upstream of or within, IEA (5):
CAGL0K03729g, CAGL0J06534g, CAGL0G03399g, SUS1, CAGL0J07854g

Further genes annotated to more specific terms (8):
CAGL0L09130g, CAGL0I08063g, CAGL0M09251g, CAGL0J06776g, CAGL0H10494g, CAGL0D03674g, CAGL0A03117g, CAGL0F00319g
